# regulation of lipid biosynthetic process

Organism: Mus musculus
Source: Gene Ontology annotations
Aspect: biological process
Evidence codes: IBA biological aspect of ancestor; IEA electronic annotation; IGI genetic interaction; IMP mutant phenotype; ISO sequence orthology; ISS sequence or structural similarity

Any process that modulates the frequency, rate or extent of the chemical reactions and pathways resulting in the formation of lipids.

Genes annotated directly (8):
- Abca3 (ATP-binding cassette, sub-family A member 3): involved in, IMP PMID:20190032
- Cartpt (CART prepropeptide): involved in, ISO; IEA
- Lep (leptin): acts upstream of or within, IGI with Trex1 PMID:28069950
- Mid1ip1 (Mid1 interacting protein 1 (gastrulation specific G12-like (zebrafish))): involved in, ISS; IBA; ISO
- Pck1 (phosphoenolpyruvate carboxykinase 1, cytosolic): involved in, ISS; IEA; ISO
- Scp2 (sterol carrier protein 2, liver): involved in, IEA
- Thrsp (thyroid hormone responsive): involved in, IMP PMID:20952656; IBA; ISO
- Trex1 (three prime repair exonuclease 1): acts upstream of or within, IGI with Lep PMID:28069950

Further genes annotated to more specific terms (238):
Abca2, Abcd1, Abcd2, Abcg1, Abcg4, Abhd6, Acadl, Acadvl, Acsl3, Acsl5, Adgrf5, Adora2b, Agt, Akr1c18, Akt1, Angptl4, Anxa1, Apoa4, Apoa5, Apob, Apoc1, Apoc2, Apoc3, Apoe, Aqp8,
Armc5, Asah1, Asxl3, Atg7, Atp1a1, Avil, Avp, Avpr1a, Bglap, Bglap2, Bmp2, Bmp5, Bmp6, Brca1, Bscl2, C3, Capn2, Ccdc3, Ccn1, Cd74, Ceacam1, Ceacam2, Ces1a, Ces1e, Ces1f,
Ces1g, Cga, Chlsn, Chp1, Clcn2, Cmtm2a, Cnep1r1, Cop1, Creb1, Crebl2, Ctdnep1, Cyp17a1, Cyp7a1, Dab2, Dcaf5, Ddx20, Dgat1, Dgat2, Dgkh, Dgkq, Dhcr7, Dhh, Dkk3, Dkkl1, Edn1,
Edn2, Egr1, Eif6, Elovl5, Enpp7, Erbb4, Erlin1, Erlin2, Fabp3, Fabp5, Fam120a, Fancd2os, Fdps, Fgf1, Fgf15, Fgfr4, Fshb, Gfi1, Ggcx, Gh, Gip, Gltp, Gnai1, Gpam, Gper1,
Gpihbp1, Gpld1, Gpr146, Gprc6a, H6pd, Hnf4a, Hrh1, Hsd17b13, Htr2a, Htr2b, Htr2c, Idh1, Idi2, Ifng, Igf1, Igf1r, Igf2, Igfbp7, Il1a, Il1b, Insig1, Insig2, Kat2b, Kat5, Kif12,
Klhl25, Kpnb1, Ldlr, Lhcgr, Lpcat1, Lpcat3, Lpgat1, Lpin1, Malrd1, Mapk1, Mapk9, Marchf6, Mbtps1, Mbtps2, Mc2r, Mfsd2a, Mlst8, Mlxipl, Mtor, Mup1, Mup11, Mup2, Mup3, Mup4, Mup5,
Nfkb1, Nme1, Nme2, Npy1r, Nr0b1, Nr1d1, Nr1h2, Nr1h3, Nr1h4, Nr3c1, Nr5a2, Obp2a, Ormdl1, Ormdl2, Ormdl3, Paqr3, Paqr4, Pcx, Pde8b, Pdgfa, Pdgfb, Pdk4, Pex2, Pibf1, Pitpnm1,
Pitpnm2, Pla2g3, Pla2g4a, Pla2g6, Plaa, Plch2, Plin5, Pomc, Por, Ppara, Ppargc1a, Prkaca, Prkcd, Prkg1, Prmt3, Prox1, Ptgs2, Qki, Rab38, Rdh1, Rdh10, Rdh16, Rdh16f2, Rdh19, Rdh9,
Rest, Rgn, Rptor, Samd8, Scap, Scarb1, Sec14l2, Serpina12, Sf1, Sgms1, Sik1, Sirt1, Sirt2, Sirt3, Sirt4, Slc27a1, Slc45a3, Smpd3, Snai1, Snai2, Sorbs1, Sphk1, Sphk2, Srebf1, Srebf2,
Srsf1, Star, Stard4, Tcf7l2, Tmx1, Tnf, Trib3, Tspo, Ubr4, Wdtc1, Wnt4, Zbtb20, Zfp750

Identifier: GO:0046890
Synonyms: regulation of lipid anabolism; regulation of lipid biosynthesis; regulation of lipid formation; regulation of lipid synthesis; regulation of lipogenesis
Parent terms: is a regulation of biosynthetic process; is a regulation of lipid metabolic process
Regulates: regulates lipid biosynthetic process
Child terms with annotated genes: regulation of triglyceride biosynthetic process (25); regulation of fatty acid biosynthetic process (60); positive regulation of lipid biosynthetic process (137); regulation of steroid biosynthetic process (102); negative regulation of lipid biosynthetic process (72); regulation of phospholipid biosynthetic process (24); regulation of sphingolipid biosynthetic process (18); regulation of retinoic acid biosynthetic process (7); regulation of diacylglycerol biosynthetic process (1)
